Organism: Drosophila melanogaster
Source: FlyBase gene groups

Members (3):
- mt:CoIII (mitochondrial Cytochrome c oxidase subunit III)
- mt:CoII (mitochondrial Cytochrome c oxidase subunit II)
- mt:CoI (mitochondrial Cytochrome c oxidase subunit I)

Gene group: Mitochondrial complex iv - core subunits (MCIV-C)
Identifier: FBgg0001015
Parent terms: subgroup of Oxidoreductase-coupled translocases (TRNL-OXR); subgroup of Mitochondrial complex iv subunits (MCIV)
